# hereditary spastic paraplegia 7

Organism: Caenorhabditis elegans
Source: Alliance of Genome Resources disease annotations
Evidence codes: IEA electronic annotation

A hereditary spastic paraplegia that is characterized by slowly progressive onset, usually between 18-60 years of age, and generally more severe spasticity and has material basis in mutation in the SPG7 gene on chromosome 16q24.

Associated genes (2):
- ppgn-1 (AAA+ ATPase domain-containing protein): implicated via orthology, IEA based on SPG7 (Hsa), Spg7 (Dme), Spg7 (Mmu)
- Y47C4A.1 (AAA_lid_3 domain-containing protein): implicated via orthology, IEA based on SPG7 (Hsa), Spg7 (Dme), Spg7 (Mmu)

Identifier: DOID:0110816
Synonyms: autosomal recessive spastic paraplegia 7; hereditary spastic paraplegia, paraplegin type; spastic paraplegia 7; spastic paraplegia type 7; SPG7
Parent terms: is a autosomal recessive disease; is a hereditary spastic paraplegia
